microRNA set: POU2F1
Species: Homo sapiens
Database: miEAA, NPInter mature

microRNAs (64):
hsa-miR-320b, hsa-miR-4319, hsa-miR-431-3p, hsa-miR-493-3p, hsa-miR-193b-3p, hsa-miR-210-3p, hsa-miR-4315, hsa-miR-9-3p, hsa-miR-181c-3p, hsa-miR-125b-1-3p, hsa-miR-3192-5p, hsa-miR-223-3p, hsa-miR-105-3p, hsa-miR-182-3p, hsa-miR-181d-5p, hsa-miR-320d, hsa-miR-329-3p, hsa-miR-877-3p, hsa-miR-4262, hsa-miR-15a-3p, hsa-miR-196b-3p, hsa-miR-370-3p, hsa-miR-296-3p, hsa-miR-195-3p, hsa-miR-4500,
hsa-miR-15b-5p, hsa-miR-16-1-3p, hsa-miR-149-3p, hsa-miR-320c, hsa-miR-760, hsa-miR-15b-3p, hsa-miR-346, hsa-miR-362-3p, hsa-miR-6838-5p, hsa-miR-4268, hsa-miR-3129-5p, hsa-miR-224-5p, hsa-miR-497-3p, hsa-miR-143-3p, hsa-miR-19a-3p, hsa-miR-4429, hsa-miR-767-3p, hsa-miR-324-3p, hsa-miR-892b, hsa-miR-511-5p, hsa-miR-424-3p, hsa-miR-3190-5p, hsa-miR-31-3p, hsa-miR-6088, hsa-miR-199b-3p,
hsa-miR-9-5p, hsa-miR-4770, hsa-miR-373-3p, hsa-miR-181b-5p, hsa-miR-3170, hsa-miR-4458, hsa-miR-181a-3p, hsa-miR-147b-3p, hsa-miR-450a-1-3p, hsa-miR-98-5p, hsa-miR-19b-1-5p, hsa-miR-320e, hsa-miR-125a-3p, hsa-miR-199a-3p
